Structure: PVCR
Species: Caenorhabditis elegans
Database: Alliance of Genome Resources curated wild-type expression
Description: Ventral cord interneuron, cell body in lumbar ganglion, synapses onto VB and DB motor neurons, formerly called delta.
Identifier: WBbt:0004092
Parent terms: is a lumbar right ganglion neuron; is a PVC

Genes expressed here (80):
- ace-2 (Carboxylic ester hydrolase): (Nematoda Life Stage, in situ reporter) PMID:12911746
- acr-5 (Acetylcholine receptor subunit alpha-type acr-5): (Nematoda Life Stage, in situ reporter) PMID:33378642
- add-1 (Adducin-related protein 1;Class II aldolase/adducin N-terminal domain-containing protein): (Nematoda Life Stage, in situ reporter) PMID:22307086
- cam-1 (Tyrosine-protein kinase receptor cam-1): (Nematoda Life Stage, in situ reporter) PMID:10556063
- ceh-100 (Homeobox domain-containing protein): (L4 larva Ce, expression assay) PMID:32814896
- ceh-14 (LIM/homeobox protein ceh-14): (L4 larva Ce, in situ reporter) PMID:32814896; (Nematoda Life Stage, in situ reporter) PMID:26705699; 1 more
- ceh-18 (Homeobox protein ceh-18;POU domain protein): (L4 larva Ce, in situ reporter) PMID:32814896
- ceh-21 (Homeobox protein ceh-21): (L4 larva Ce, in situ reporter) PMID:32814896
- ceh-30 (Homeobox protein ceh-30): (L4 larva Ce, in situ reporter) PMID:32814896
- ceh-38 (Homeobox protein ceh-38;One cut domain family member): (L4 larva Ce, in situ reporter) PMID:32814896
- ceh-39 (Homeobox protein ceh-39): (L4 larva Ce, in situ reporter) PMID:32814896
- ceh-41 (Homeobox domain-containing protein): (L4 larva Ce, in situ reporter) PMID:32814896
- ceh-44 (Homeobox protein cut-like ceh-44): (L4 larva Ce, expression assay) PMID:32814896
- ceh-48 (One cut domain family member): (L4 larva Ce, in situ reporter) PMID:32814896
- ceh-58 (Homeobox domain-containing protein): (L4 larva Ce, expression assay) PMID:32814896
- ceh-74 (Homeobox domain-containing protein): (L4 larva Ce, in situ reporter) PMID:32814896
- ceh-82 (Homeobox domain-containing protein): (L4 larva Ce, in situ reporter) PMID:32814896
- ceh-88 (Homeobox domain-containing protein): (L4 larva Ce, in situ reporter) PMID:32814896
- ceh-89 (Homeodomain-only protein): (L4 larva Ce, expression assay) PMID:32814896
- cfi-1 (AT-rich interactive domain-containing protein cfi-1): (Nematoda Life Stage, immunohistochemistry) PMID:11959845
- cho-1 (High-affinity choline transporter 1): (Nematoda Life Stage, in situ reporter) PMID:26705699
- deg-1 (Degenerin deg-1): (Nematoda Life Stage, in situ reporter) PMID:8994058
- deg-3 (Acetylcholine receptor subunit alpha-type deg-3): (Nematoda Life Stage, in situ reporter) PMID:7718248
- des-2 (Acetylcholine receptor DES-2-like protein;Acetylcholine receptor subunit alpha-type des-2): (Nematoda Life Stage, in situ reporter) PMID:9860996
- dhc-3 (Dynein Heavy Chain): (Nematoda Life Stage, in situ reporter) PMID:21695221
- dkf-1 (Serine/threonine-protein kinase dkf-1): (Nematoda Life Stage, in situ reporter) PMID:16613841
- dop-5 (G-protein coupled receptors family 1 profile domain-containing protein): (Nematoda Life Stage, in situ reporter) PMID:27984591
- egl-3 (Neuroendocrine convertase 2): (Nematoda Life Stage, immunohistochemistry) PMID:11717360
- egl-5 (Homeobox protein egl-5): (L4 larva Ce, in situ reporter) PMID:32814896; (Nematoda Life Stage, in situ reporter) PMID:35226663; 1 more
- exc-7 (RRM domain-containing protein): (newly molted young adult hermaphrodite Ce, expression assay) PMID:32550450
- flp-11 (SPLDEEDFAPESPLQ-amide): (Nematoda Life Stage, in situ reporter) PMID:15236235
- flp-20 (FMRF-Like Peptide): (Nematoda Life Stage, in situ reporter) PMID:15236235; (Nematoda Life Stage, in situ reporter) PMID:33378642; 1 more
- flp-26 (GGAGEPLAFSPDMLSLRF-amide): (Nematoda Life Stage, in situ reporter) PMID:33378642
- frpr-1 (putative G-protein coupled receptor frpr-1): (Nematoda Life Stage, in situ reporter) PMID:34741504
- gab-1 (Gamma-aminobutyric acid receptor subunit beta): (Nematoda Life Stage, in situ reporter) PMID:27740909
- glc-3 (Ig-like domain-containing protein): (Nematoda Life Stage, in situ reporter) PMID:33378642
- glr-1 (Glutamate receptor 1): (Nematoda Life Stage, in situ reporter) PMID:11222641; (Nematoda Life Stage, in situ reporter) PMID:33378642; 2 more
- glr-2 (Glutamate receptor 2): (Nematoda Life Stage, in situ reporter) PMID:15371514; (Nematoda Life Stage, in situ reporter) PMID:33378642; 1 more
- glr-5 (GLutamate Receptor family (AMPA)): (Nematoda Life Stage, in situ reporter) PMID:11222641
- goa-1 (Guanine nucleotide-binding protein G(o) subunit alpha): (Nematoda Life Stage, in situ reporter) PMID:7886454
- gpa-16 (Guanine nucleotide-binding protein alpha-16 subunit): (Nematoda Life Stage, in situ reporter) PMID:10192394
- inx-13 (Innexin): (Nematoda Life Stage, in situ reporter) PMID:19621339
- inx-19 (Innexin-19): (Nematoda Life Stage, in situ reporter) PMID:23093425; (Nematoda Life Stage, in situ reporter) PMID:17512411
- inx-7 (Innexin;Innexin-7): (Nematoda Life Stage, in situ reporter) PMID:19621339
- kel-8 (BACK domain-containing protein;BTB domain-containing protein;Kelch-like protein 8): (Nematoda Life Stage, in situ reporter) PMID:16394099
- lgc-37 (Ligand-Gated ion Channel): (Nematoda Life Stage, in situ reporter) PMID:27740909
- lgc-38 (Gamma-aminobutyric acid receptor subunit beta): (Nematoda Life Stage, in situ reporter) PMID:27740909
- lim-7 (LIM/homeobox protein lim-7): (L4 larva Ce, in situ reporter) PMID:32814896
- lin-29 (C2H2-type domain-containing protein;Zinc finger transcription factor lin-29): (adult Ce, expression assay) PMID:30599092; (L4 larva Ce, expression assay) PMID:30599092
- lin-41 (Protein lin-41): (Nematoda Life Stage, expression assay) PMID:35622497
- mab-21 (Protein male abnormal 21): (Nematoda Life Stage, in situ reporter) PMID:11500979
- mab-9 (T-box protein 12): (Nematoda Life Stage, in situ reporter) PMID:10716947
- mec-6 (Mechanosensory abnormality protein 6): (Nematoda Life Stage, in situ reporter) PMID:12478294
- mps-3 (MiRP K channel accessory Subunit): (Nematoda Life Stage, in situ reporter) PMID:15799965
- mps-4 (MinK-related peptide, potassium channel accessory subunit protein 4): (Nematoda Life Stage, in situ reporter) PMID:15799965
- mpz-1 (PDZ domain-containing protein): (Nematoda Life Stage, in situ reporter) PMID:16890216
- ncam-1 (NCAM (neural cell adhesion molecule) homolog): (Nematoda Life Stage, in situ reporter) PMID:19341471
- nhr-83 (pseudo): (Nematoda Life Stage, in situ reporter) PMID:10545240
- nmr-1 (LITAF domain-containing protein): (Nematoda Life Stage, in situ reporter) PMID:11545720; (Nematoda Life Stage, in situ reporter) PMID:33378642; 1 more
- nmr-2 (Ionotropic glutamate receptor C-terminal domain-containing protein;PBPe domain-containing protein): (Nematoda Life Stage, in situ reporter) PMID:11222641
- nsy-7 (Transcription factor nsy-7): (L4 larva Ce, in situ reporter) PMID:32814896
- oig-1 (Immunoglobulin domain-containing protein oig-1): (Nematoda Life Stage, in situ reporter) PMID:33378642
- pdf-1 (Pigment dispersing factor homolog pdf-1): (Nematoda Life Stage, in situ reporter) PMID:33378642
- pdfr-1 (Calcitonin receptor-like protein 1): (Nematoda Life Stage, in situ reporter) PMID:23143519
- pnc-1 (nicotinamidase): (Nematoda Life Stage, in situ reporter) PMID:24753121
- rab-6.1 (Ras-related protein rab-6.1): (Nematoda Life Stage, in situ reporter) PMID:26891225
- rig-1 (neuRonal IGCAM): (Nematoda Life Stage, in situ reporter) PMID:19341471
- rig-6 (Contactin rig-6): (Nematoda Life Stage, in situ reporter) PMID:19341471
- sax-3 (Protein sax-3): (Nematoda Life Stage, in situ reporter) PMID:9458046; (Nematoda Life Stage, in situ reporter) PMID:33378642
- seb-3 (G_PROTEIN_RECEP_F2_4 domain-containing protein): (Nematoda Life Stage, in situ reporter) PMID:27321013
- ser-2 (G-protein coupled receptors family 1 profile domain-containing protein;Tyramine receptor Ser-2): (Nematoda Life Stage, in situ reporter) PMID:14568548
- twk-40 (Potassium channel domain-containing protein): (Nematoda Life Stage, in situ reporter) PMID:35482723
- unc-17 (Vesicular acetylcholine transporter unc-17): (Nematoda Life Stage, in situ reporter) PMID:26705699
- unc-3 (Transcription factor unc-3): (Nematoda Life Stage, in situ reporter) PMID:26705699
- unc-36 (Voltage-dependent calcium channel unc-36): (Nematoda Life Stage, in situ reporter) PMID:16838374
- unc-8 (Degenerin unc-8): (Nematoda Life Stage, in situ reporter) PMID:9010209
- unc-9 (Innexin;Innexin unc-9): (Nematoda Life Stage, in situ reporter) PMID:19621339
- vab-15 (Homeobox protein vab-15): (L4 larva Ce, in situ reporter) PMID:32814896; (Nematoda Life Stage, in situ reporter) PMID:11333230
- zag-1 (Zinc finger E-box-binding homeobox protein zag-1): (Nematoda Life Stage, in situ reporter) PMID:30291162; (L4 larva Ce, in situ reporter) PMID:32814896
- ZK673.11 (Protein aurora borealis): (Nematoda Life Stage, in situ reporter) PMID:32078631
